rRNA modification
Arabidopsis thaliana, Gene Ontology annotations

The covalent alteration of one or more nucleotides within an rRNA molecule to produce an rRNA molecule with a sequence that differs from that coded genetically.

Identifier: GO:0000154
Parent terms: is a rRNA processing; is a RNA modification
Child terms with annotated genes: rRNA pseudouridine synthesis (13); rRNA methylation (32); rRNA acetylation (2)
Aspect: biological process
Evidence codes: IEA electronic annotation

Genes annotated directly: involved in, IEA (5):
- AT1G10490 (GNAT acetyltransferase (DUF699))
- AT3G57940 (GNAT acetyltransferase (DUF699))
- DIM1A (Ribosomal RNA adenine dimethylase family protein)
- DIM1B (Ribosomal RNA adenine dimethylase family protein)
- PFC1 (Ribosomal RNA adenine dimethylase family protein)

Further genes annotated to more specific terms (42):
AT1G06560 AT1G54310 AT1G55790 AT1G55800 AT1G55803 AT1G56345 AT1G60230 AT1G76050 AT1G78910 AT2G11045 AT2G19870 AT2G39670 AT3G03920 AT3G19440 AT3G19630 AT3G28460 AT3G52260 AT3G57000 AT4G21770 AT4G25730 AT4G26485 AT4G26600 AT5G08180 AT5G10070 AT5G10620
AT5G10910 AT5G13830 AT5G18180 AT5G25030 AT5G26180 AT5G50110 AT5G51140 AT5G52490 AT5G56060 AT5G56075 AT5G66180 FIB1 FIB2 NAP57 NOP10 OLI2 RID2
